GO term: autophagosome maturation
Species: Drosophila melanogaster
Database: Gene Ontology annotations
Description: Removal of PI3P and Atg8/LC3 after the closure of the phagophore and before the fusion with the endosome/lysosome (e.g. mammals and insects) or vacuole (yeast), and that very likely destabilizes other Atg proteins and thus enables their efficient dissociation and recycling.
Identifier: GO:0097352
Synonyms: autophagic vacuole fusion; autophagic vacuole maturation
Parent terms: is a protein-containing complex disassembly; part of macroautophagy
Child terms with annotated genes: autophagosome membrane docking (1)
Aspect: biological process
Evidence codes: IBA biological aspect of ancestor; IMP mutant phenotype; NAS non-traceable author statement

Genes annotated directly (23):
- Vps39 (Vacuolar protein sorting 39): involved in, IMP PMID:24554766; IBA
- cac (cacophony): involved in, IMP PMID:25811491
- Atg6 (Autophagy-related 6): involved in, NAS PMID:22562043
- car (carnation): involved in, IMP PMID:19158398; IMP PMID:24554766
- Vps11 (Vacuolar protein sorting 11): involved in, IMP PMID:24554766
- lt (light): involved in, IMP PMID:24554766
- Vps28 (Vacuolar protein sorting 28): involved in, IMP PMID:18474623
- Atg14 (Autophagy-related 14): involved in, NAS PMID:22562043
- Vha100-1 (Vacuolar H[+] ATPase 100kD subunit 1): involved in, IMP PMID:25811491
- dor (deep orange): involved in, IMP PMID:24554766
- Vps16A (Vacuolar protein sorting 16A): involved in, IMP PMID:16046475; IMP PMID:24554766
- Pi3K59F (Phosphatidylinositol 3-kinase 59F): involved in, NAS PMID:22562043
- CG42638 (uncharacterized protein): involved in, IMP PMID:22863314
- stj (straightjacket): involved in, IMP PMID:25811491
- fab1 (fab1 kinase): involved in, IMP PMID:17935992
- Vps25 (Vacuolar protein sorting 25): involved in, IMP PMID:17935992; IMP PMID:18474623
- Trpml (Transient receptor potential cation channel, mucolipin): involved in, IMP PMID:22863314
- TER94 (Transitional endoplasmic reticulum 94): involved in, IMP PMID:26167652; IBA
- Syx17 (Syntaxin 17): involved in, IMP PMID:23671310; IMP PMID:24554766
- Snap29 (Synaptosomal-associated protein 29kDa): involved in, IMP PMID:23671310; IMP PMID:25551675
- Vps15 (Vacuolar protein sorting 15): involved in, NAS PMID:22562043
- Vamp7 (Vesicle-associated membrane protein 7): involved in, IMP PMID:23671310; IMP PMID:25811491
- Vps4 (Vacuolar protein sorting 4): involved in, IMP PMID:17935992

Genes annotated directly: involved in, IBA (4):
- Atg12 (Autophagy-related 12)
- Atg8a (Autophagy-related 8a)
- Atg8b (Autophagy-related 8b)
- CG12010 (uncharacterized protein)

Shown not to apply (1):
- Uvrag (UV-resistance associated gene): involved in, IMP PMID:24554766

Complexes and other annotated entities (1):
- Phosphatidylinositol 3-kinase complex, class III, ATG14 variant: involved in, NAS PMID:22562043
